Gene list: SC-1
Species: Homo sapiens
Database: Harmonizome dataset COSMIC Cell Line Gene CNV Profiles
Description: A immortal mouse embryo-derived cell line cell that has the characteristics: Embryonal cell line derived from wild mouse. Sensitive to leukemia viruses. (Cell Line Ontology, CLO_0050606)
Set type: cell line
Association: gene-cell line associations by copy number variation of gene across cell lines
Measurement: copy number variation by microarray

High copy number (29):
LINC00410, LINC00379, MIR19B1, MIR17HG, GPC5, SERPINB2, SERPINB8, HMSD, SERPINB10, DSEL, LOC643542, CDH7, CDH19, LINC00305, SERPINB7, LOC284294, LOC400654, MIR5011, VPS4B, BCL2, SERPINB3, SERPINB5, SERPINB4, KDSR, SERPINB11,
SERPINB13, SERPINB12, LINC00559, MIR622

Low copy number (1):
- HERC2P3 (HERC2 pseudogene 3)
